Ubiquitin conserved site
Homo sapiens, Harmonizome dataset InterPro Predicted Protein Domain Annotations

Link: https://www.ebi.ac.uk/interpro/entry/IPR019954
Set type: protein domain
Association: protein-protein domain associations by sequence similarity to domain signatures
Measurement: association by computational motif search

Genes (10):
BAG6, FAU, NEDD8, RPS27A, UBA52, UBB, UBC, UBFD1, UBL4A, USP14
